# N-acetylgalactosamine kinase activity

Organism: Xenopus laevis
Source: Gene Ontology annotations
Aspect: molecular function
Evidence codes: IEA electronic annotation

Catalysis of the reaction: ATP + N-acetyl-D-galactosamine = ADP + N-acetyl-alpha-D-galactosamine 1-phosphate.

Genes annotated directly (1):
- galk2.L (galactokinase 2 L homeolog): enables, IEA

Identifier: GO:0033858
Parent terms: is a phosphotransferase activity, alcohol group as acceptor; is a carbohydrate kinase activity
